Curated Gene Ontology annotations of one organism
Evidence codes: ISS sequence or structural similarity

mitochondrial inner membrane (cellular component, GO:0005743)
- MT-CYB (Cytochrome b): located in, ISS

Organism: Ursus spelaeus
